Compound: N(G)-Iminoethylornithine
Species: Homo sapiens
Database: Probes & Drugs

Targets (7):
- NOS1 (nitric oxide synthase 1): inhibitor; biochemical pActivity 5.77; cellular pActivity 5.05
- FFP: biochemical pActivity 4.05
- CYP2C19 (cytochrome P450 family 2 subfamily C member 19): biochemical pActivity 4.6
- NOS2 (nitric oxide synthase 2): inhibitor; biochemical pActivity 6.47; cellular pActivity 5.4
- NOS3 (nitric oxide synthase 3): inhibitor; biochemical pActivity 6.09; cellular pActivity 5.22
- MEN1 (menin 1): biochemical pActivity 4.4
- KMT2A (lysine methyltransferase 2A): biochemical pActivity 4.4
